Organism: Mus musculus
Source: MSigDB 2026.2.Mm, GO biological process

Members (49):
- Folr2 (folate receptor beta)
- Cdon (cell adhesion associated, oncogene regulated)
- Gprin3 (GPRIN family member 3)
- Nfe2l2 (nuclear factor, erythroid derived 2, like 2)
- Snai2 (snail family zinc finger 2)
- Med1 (mediator complex subunit 1)
- Ncoa1 (nuclear receptor coactivator 1)
- Pdia3 (protein disulfide isomerase associated 3)
- Kdm6a (lysine (K)-specific demethylase 6A)
- Hal (histidine ammonia lyase)
- Xbp1 (X-box binding protein 1)
- Prmt1 (protein arginine N-methyltransferase 1)
- Fes (Fes proto-oncogene, tyrosine kinase)
- Lep (leptin)
- Cyp24a1 (cytochrome P450, family 24, subfamily a, polypeptide 1)
- Col1a1 (collagen, type I, alpha 1)
- Kank2 (KN motif and ankyrin repeat domains 2)
- Trim24 (tripartite motif-containing 24)
- Mtor (mechanistic target of rapamycin kinase)
- Rxra (retinoid X receptor alpha)
- Casr (calcium-sensing receptor)
- Ubr5 (ubiquitin protein ligase E3 component n-recognin 5)
- Rxrb (retinoid X receptor beta)
- Rps6kb1 (ribosomal protein S6 kinase B1)
- Pdk2 (pyruvate dehydrogenase kinase, isoenzyme 2)
- Rraga (Ras-related GTP binding A)
- Mat2a (methionine adenosyltransferase 2A)
- Pld1 (phospholipase D1)
- Cdkn2b (cyclin dependent kinase inhibitor 2B)
- Snw1 (SNW domain containing 1)
- Mn1 (Mn1 proto-oncogene, transcriptional regulator)
- Vdr (vitamin D (1,25-dihydroxyvitamin D3) receptor)
- Csnk1a1 (casein kinase 1, alpha 1)
- Srf (serum response factor)
- Lpl (lipoprotein lipase)
- Pim1 (Pim1, proto-oncogene, serine/threonine kinase)
- Samtor (S-adenosylmethionine sensor upstream of mTORC1)
- Sfrp1 (secreted frizzled-related protein 1)
- Penk (preproenkephalin)
- Cyp27b1 (cytochrome P450, family 27, subfamily b, polypeptide 1)
- Ncoa3 (nuclear receptor coactivator 3)
- Gdap1 (ganglioside-induced differentiation-associated-protein 1)
- Postn (periostin, osteoblast specific factor)
- Nprl2 (NPR2 like, GATOR1 complex subunit)
- Scd4 (stearoyl-coenzyme A desaturase 4)
- Gas6 (growth arrest specific 6)
- Folr1 (folate receptor alpha)
- Mdm2 (MDM2 proto-oncogene)
- Phex (phosphate regulating endopeptidase homolog, X-linked)

Set: GOBP_CELLULAR_RESPONSE_TO_NUTRIENT
cellular response to nutrient
Exact source: GO:0031670
